muscle cell of abdominal 4 lateral transverse muscle 4
Drosophila melanogaster, FlyBase phenotype annotations (phenotypic class, or the anatomical structure affected)

Any muscle cell (FBbt:00005074) that is part of some abdominal 4 lateral transverse muscle 4 (FBbt:00058624).

Identifier: FBbt:00000814
Synonyms: A4 LT4 cell
Parent terms: is a muscle cell of A1-7 lateral transverse muscle 4; is a abdominal 4 lateral transverse muscle cell; part of abdominal 4 lateral transverse muscle 4

Genes whose perturbation gives this phenotype (2):
- Dr (Drop): Dr<Δ68> PMID:9486795
- numb (numb): numb<1> PMID:9428422
